4-Hexyloxyaniline
Homo sapiens, DSigDB

Evidence: PubChem bioassay activity

Targets (3):
- AHR (aryl hydrocarbon receptor): AhR Potency (uM) 9.68854 uM
- AR (androgen receptor): Potency 43.6412 uM; Ratio Potency (uM) 47.1227 uM
- ESR1 (estrogen receptor 1): Potency 9.6885 uM
